Gene list: TEAD3
Species: Homo sapiens
Database: Enrichr library Enrichr Submissions TF-Gene Coocurrence
Set type: genes that most often occur with a transcription factor in gene lists submitted by users
Resource: http://amp.pharm.mssm.edu/Enrichr

Genes (299):
PLXNB1 LRIG1 WWTR1 PTP4A3 ID2 PRSS23 RND3 ZFHX3 LPAR1 PLEC RUNX1 IRS1 FHL2 ERRFI1 CSRP1 COL5A1 NDRG1 DAB2IP ITGA3 VEGFA KDM6B KLF6 CAVIN1 PRNP SYNPO
TPM1 BMP1 RARA CCN2 CAV1 DHRS3 NFATC4 CD44 BHLHE40 ETS2 PMEPA1 FOXC1 LAMC1 NFIB AJUBA GADD45G TGFB1I1 ERBB2 MLF2 IER3 DDR1 KLF5 IGFBP4 DUSP5 TGFB2
EPAS1 PPL AURKB VIM THBS1 ZFP36L2 CDC42EP1 CEBPD MYC MMP2 TEAD1 CARD10 CHEK2 ANXA1 PER1 FANCA SERPINH1 CAPN2 PXDN SOCS3 EMP2 SMAD3 EPHA2 DBN1 RXRA
DUSP1 CLU MFGE8 VCAN CREB3L1 EPHB4 MYOF SEMA3F TIMP3 GADD45A MYL9 COL6A2 DYSF ARID5B ITGA5 NCOR2 NRP2 GADD45B RARG ID1 ITGB4 DPYSL3 ZFP36L1 CITED2 YAP1
JUP FOSL2 TNFRSF12A TCF7L1 CSF1 EGR2 LGALS1 SPARC COL4A2 TGIF1 HHAT PRKCSH FOS IRF1 LRP1 FADS1 IGFBP3 PDGFRB CDKN1A AMOTL2 SORBS3 KRT18 ACTN1 PLPP3 MEF2D
HSPB1 IFITM3 AGRN HSPG2 FN1 TAGLN EFNA2 GPC4 F3 TNS3 CNN2 PLK2 CXCL12 EFNA1 NFIA CCND1 TNS1 TPM2 LMNA ARHGEF17 NR2F2 SPHK1 TINAGL1 CXCL10 HOOK2
CYP1B1 VSIG2 PLEKHG2 PALLD SMIM29 SMAD6 FAT1 EDN1 NIBAN2 TGFBI EGLN3 NOTCH1 FOSL1 KLF4 ADAMTS1 NOTCH3 HBEGF DSP ATF3 SERPINE1 UNC5B SLC1A5 SDC4 BCL6 PCDHB16
ID3 PGF ZYX SEMA3C TM4SF1 IGF1R FGFR2 COL18A1 NR4A1 TGM2 MYLK PIGU GLI2 PIM1 FZD9 MRC2 SOX4 GJA1 NES TNC FSTL1 CCN1 COL4A1 F2R PHLDA1
MRTFA IRS2 AXL DPYSL2 GLI3 CEBPB FLNB ITGB5 ETS1 ACTA2 RHBDF1 PLXNB2 SDC1 SGK1 PCDH1 COL1A1 ZFP36 EGR1 COL16A1 TEAD4 CCND2 CRIP2 GSN LAMA5 POLR1G
HMGA1 TNS2 CTDSP2 NCOA3 NAV2 S100A10 DDIT4 LTBP1 HOOK1 PDPK1 MMP14 CELSR1 CEBPA DNPEP KRT8 FZD2 MCAM FGFR1 SLC7A5 BCL9L GDF15 TNFRSF1A FLNC MYH9 TIMP2
EPHB3 TCF7L2 SOX9 ANXA2 CRABP2 TRAF3 LOXL2 PLXND1 FSCN1 PHLDB2 PMP22 LAMB2 CNN1 AHNAK COL6A1 IGFBP5 DDR2 MEIS2 SVIL MAFF SMTN FGFR3 HMOX1 EGFR LOXL1
SLC2A1 JUN BTG2 JUNB ADM NFIX SMAD7 EFNB2 HES1 PTK7 SOX13 PTPN14 FBLN1 AEBP1 DLC1 ITM2C DUSP6 PKN1 CALD1 GPC1 BCAM PTPRF SERPINB8 PDLIM7
